GO term: negative regulation of DNA recombination
Species: Xenopus tropicalis
Database: Gene Ontology annotations
Description: Any process that stops, prevents, or reduces the frequency, rate or extent of DNA recombination.
Identifier: GO:0045910
Synonyms: down regulation of DNA recombination; down-regulation of DNA recombination; downregulation of DNA recombination
Parent terms: is a regulation of DNA recombination; is a negative regulation of DNA metabolic process
Regulates: negatively regulates DNA recombination
Child terms with annotated genes: negative regulation of mitotic recombination (1); negative regulation of DNA recombination at telomere (1); negative regulation of double-strand break repair via homologous recombination (12)
Aspect: biological process
Evidence codes: IBA biological aspect of ancestor

Genes annotated directly (1):
- rtel1 (regulator of telomere elongation helicase 1): involved in, IBA

Further genes annotated to more specific terms (13):
terf2, plk1, parpbp, LOC101732237, fignl1, rmi2, klhl15, fancb, LOC100497907, helb, tp53bp1, cgas, polq
